GO term: GATOR1 complex
Species: Xenopus tropicalis
Database: Gene Ontology annotations
Description: A GTPase-activating protein (GAP) complex that regulates TORC1 signaling by interacting with the Rag GTPase. In human, the GATOR1 complex consists of DEPDC5, NPRL2, and NPRL3. In S. cerevisiae, this complex is referred to as SEACIT and contains the Iml1p, Npr2p, and Npr3p proteins.
Identifier: GO:1990130
Synonyms: IML1 complex; SEACIT complex
Parent terms: is a protein-containing complex; part of Seh1-associated complex
Aspect: cellular component
Evidence codes: IBA biological aspect of ancestor; IEA electronic annotation

Genes annotated directly (2):
- nprl3 (NPR3-like, GATOR1 complex subunit): part of, IEA; IBA
- nprl2 (NPR2 like, GATOR1 complex subunit): part of, IBA
